# spectrin binding

Organism: Rattus norvegicus
Source: Gene Ontology annotations
Aspect: molecular function
Evidence codes: IBA biological aspect of ancestor; IDA direct assay; IEA electronic annotation; IPI physical interaction; ISO sequence orthology

Binding to spectrin, a protein that is the major constituent of the erythrocyte cytoskeletal network. It associates with band 4.1 (see band protein) and actin to form the cytoskeletal superstructure of the erythrocyte plasma membrane. It is composed of nonhomologous chains, alpha and beta, which aggregate side-to-side in an antiparallel fashion to form dimers, tetramers, and higher polymers.

Genes annotated directly (13):
- Ank1 (ankyrin 1): enables, IBA; IEA; ISO
- Ank3 (ankyrin 3): enables, IDA PMID:17620337
- Camsap1 (calmodulin regulated spectrin-associated protein 1): enables, IDA PMID:24117850; IEA; ISO
- Camsap2 (calmodulin regulated spectrin-associated protein family, member 2): enables, IEA
- Camsap3 (calmodulin regulated spectrin-associated protein family, member 3): enables, IEA
- Gnb1 (G protein subunit beta 1): enables, IDA PMID:23704327
- Gnb3 (G protein subunit beta 3): enables, IDA PMID:23704327
- Nphs1 (NPHS1 adhesion molecule, nephrin): enables, IPI with Sptan1 PMID:15331416; IPI with Sptbn1 PMID:15331416
- Pde6g (phosphodiesterase 6G): enables, IDA PMID:23704327
- Rho (rhodopsin): enables, IDA PMID:23704327
- Sag (S-antigen visual arrestin): enables, IDA PMID:23704327
- Sptan1 (spectrin, alpha, non-erythrocytic 1): enables, IDA PMID:23704327; IEA; ISO
- Unc13a (unc-13 homolog A): enables, IPI with Sptbn2 PMID:9704016

Genes annotated directly: enables, ISO (8):
- Add1 (adducin 1)
- Add2 (adducin 2)
- Dctn2 (dynactin subunit 2)
- Dync1i1 (dynein cytoplasmic 1 intermediate chain 1)
- Gbp1 (guanylate binding protein 1)
- Kif3a (kinesin family member 3a)
- Myo7a (myosin VIIA)
- Ptprn (protein tyrosine phosphatase, receptor type, N)

Genes annotated directly: enables, IEA; ISO (10):
- Ush1c (USH1 protein network component harmonin)
- Sptbn4 (spectrin, beta, non-erythrocytic 4)
- Myo10 (myosin X)
- Ank2 (ankyrin 2)
- Epb41l2 (erythrocyte membrane protein band 4.1-like 2)
- Ptprc (protein tyrosine phosphatase, receptor type, C)
- Dmtn (dematin actin binding protein)
- Ush1g (USH1 protein network component sans)
- Sptbn5 (spectrin, beta, non-erythrocytic 5)
- Slc26a5 (solute carrier family 26 member 5)

Identifier: GO:0030507
Parent terms: is a cytoskeletal protein binding; is a protein-containing complex binding
